# Abnormal Glucose Tolerance MP:0005291

Organism: Mus musculus
Source: Enrichr library MGI Mammalian Phenotype Level 4 2024
Set type: genes associated with a phenotype
Resource: http://www.informatics.jax.org/

Genes (17):
- Gbe1 (1,4-alpha-glucan branching enzyme 1)
- Chd7 (chromodomain helicase DNA binding protein 7)
- Cpap (centrosome assembly and centriole elongation protein)
- Hmgn5 (high-mobility group nucleosome binding domain 5)
- Ccdc28b (coiled coil domain containing 28B)
- Pcsk1 (proprotein convertase subtilisin/kexin type 1)
- Sirt1 (sirtuin 1)
- Gprc6a (G protein-coupled receptor, family C, group 6, member A)
- Pnpla2 (patatin-like phospholipase domain containing 2)
- Hmgn3 (high mobility group nucleosomal binding domain 3)
- Bbs10 (Bardet-Biedl syndrome 10)
- Slc2a2 (solute carrier family 2 (facilitated glucose transporter), member 2)
- Vdr (vitamin D (1,25-dihydroxyvitamin D3) receptor)
- Irs4 (insulin receptor substrate 4)
- Glp1r (glucagon-like peptide 1 receptor)
- Samd1 (sterile alpha motif domain containing 1)
- Rmi1 (RecQ mediated genome instability 1)
